Organism: Drosophila melanogaster
Source: FlyBase gene groups

Members (1):
- ATP7 (ATP7)

Gene group: Copper transporting p-atpases (ATPIB)
Identifier: FBgg0000711
Parent terms: subgroup of P-type atpase transporters (P-TMT); subgroup of P-type atpases (P-ATPASE)
